# cellular response to transforming growth factor beta stimulus

Organism: Canis lupus familiaris
Source: Gene Ontology annotations
Aspect: biological process
Evidence codes: IEA electronic annotation; ISS sequence or structural similarity

Any process that results in a change in state or activity of a cell (in terms of movement, secretion, enzyme production, gene expression, etc.) as a result of a transforming growth factor beta stimulus.

Genes annotated directly (1):
- TGFB1 (transforming growth factor beta 1): involved in, IEA; ISS

Genes annotated directly: involved in, IEA (19):
ANKRD1, COL4A2, CRKL, DLX1, MAP3K7, MAPK7, NFKBIZ, NR3C1, PDE2A, PDE3A, SFRP1, SMAD4, TGFBR1, WNT10A, WNT2, WNT5A, WWOX, ZFP36L1, ZFP36L2

Further genes annotated to more specific terms (48):
ACVR1, ACVRL1, ADAM9, APPL1, APPL2, ARRB2, BAMBI, BMPR1A, CDH5, CDKN2B, CITED1, CITED2, CLDN5, COL3A1, DUSP22, ENG, FERMT2, FOS, FOXH1, GCNT2, GDF11, ITGB5, JUN, LOC612523, LRRC32,
LTBP3, MSTN, NLK, PXN, RGCC, SMAD1, SMAD2, SMAD3, SMAD5, SMAD7, SMAD9, SPI1, STAT3, TGFB2, TGFB3, TGFBR2, TGFBR3, USP15, WFIKKN1, WFIKKN2, ZFYVE9, ZMIZ1, ZYX

Identifier: GO:0071560
Synonyms: cellular response to TGF-beta stimulus; cellular response to TGFbeta stimulus
Parent terms: is a cellular response to growth factor stimulus; is a response to transforming growth factor beta
Child terms with annotated genes: transforming growth factor beta receptor signaling pathway (51)
